High grade B-cell lymphoma with MYC and/ or BCL2 and/or BCL6 rearrangement
Homo sapiens, Orphanet rare diseases and associated genes

A rare aggressive B-cell non-Hodgkin lymphoma characterized by a rearrangement in MYC and BCL2 and/or BCL6 (so-called double-hit or triple-hit lymphoma). The category includes double-hit cases with features intermediate between diffuse large B-cell lymphoma (DLBCL) and Burkitt lymphoma, blastoid cases with a double-hit, and cases with a DLBCL, not otherwise specified, morphology with a double-hit. It refers only to de novo cases, not to lymphomas with a history of pre-existing or coexistent indolent lymphoma. Patients typically present with widespread disease, including involvement of lymph nodes, bone marrow, and central nervous system.

Identifier: ORPHA:480541
Parent terms: is a Aggressive B-cell non-Hodgkin lymphoma

Associated genes (3):
- MYC (MYC proto-oncogene, bHLH transcription factor): part of a fusion gene, PMID:21119107 PMID:27888878 PMID:27717585
- BCL6 (BCL6 transcription repressor): part of a fusion gene, PMID:21119107 PMID:27888878 PMID:27717585
- BCL2 (BCL2 apoptosis regulator): part of a fusion gene, PMID:21119107 PMID:27888878 PMID:27717585
